microRNA set: Slc38a2
Species: Mus musculus
Database: miEAA, miRTarBase mature

microRNAs (5):
- mmu-miR-7b-5p
- mmu-miR-425-5p
- mmu-miR-26a-5p
- mmu-miR-181a-5p
- mmu-miR-15a-5p
